epithelial to mesenchymal transition
Homo sapiens, Gene Ontology annotations

A transition where an epithelial cell loses apical/basolateral polarity, severs intercellular adhesive junctions, degrades basement membrane components and becomes a migratory mesenchymal cell.

Identifier: GO:0001837
Synonyms: EMT; epithelial-mesenchymal transition; mesenchymal cell differentiation from epithelial cell
Parent terms: is a mesenchymal cell differentiation
Child terms with annotated genes: neural crest formation (14); cardiac epithelial to mesenchymal transition (21); mesodermal to mesenchymal transition involved in gastrulation (2)
Aspect: biological process
Evidence codes: IBA biological aspect of ancestor; IDA direct assay; IEA electronic annotation; IEP expression pattern; IGI genetic interaction; IMP mutant phenotype; ISS sequence or structural similarity; NAS non-traceable author statement; TAS traceable author statement

Genes annotated directly (40):
- AKNA (AT-hook transcription factor): involved in, ISS; IBA; IEA
- AMELX (amelogenin X-linked): involved in, ISS PMID:1734713
- BMP2 (bone morphogenetic protein 2): acts upstream of or within, IDA PMID:15110716 | involved in, IDA PMID:18184661; ISS (occurs in atrioventricular canal; occurs in endocardial cell); IEA
- BMP7 (bone morphogenetic protein 7): involved in, TAS PMID:14679171
- CTNNB1 (catenin beta 1): involved in, TAS PMID:14679171
- CUL7 (cullin 7): involved in, IDA PMID:20139075
- DDX17 (DEAD-box helicase 17): involved in, IMP PMID:24910439
- DDX5 (DEAD-box helicase 5): involved in, IMP PMID:24910439
- DLG5 (discs large MAGUK scaffold protein 5): involved in, IMP PMID:28169360
- FGFR1 (fibroblast growth factor receptor 1): involved in, IMP PMID:26451614
- FOXF2 (forkhead box F2): involved in, NAS PMID:19220249
- GSK3B (glycogen synthase kinase 3 beta): involved in, IMP PMID:15448698
- HGF (hepatocyte growth factor): involved in, TAS PMID:14679171
- HIF1A (hypoxia inducible factor 1 subunit alpha): involved in, IEA; ISS PMID:18037992
- HMGA2 (high mobility group AT-hook 2): involved in, IMP PMID:18832382
- IGF1 (insulin like growth factor 1): involved in, NAS PMID:26944318
- LOXL2 (lysyl oxidase like 2): involved in, IDA PMID:16096638
- LOXL3 (lysyl oxidase like 3): involved in, IDA PMID:16096638
- MIR326 (microRNA 326): involved in, IMP (occurs in epithelial cell of lung) PMID:24279830
- NOG (noggin): involved in, ISS; IEA; ISS PMID:10780858
- NOTCH1 (notch receptor 1): involved in, IMP PMID:17984306; ISS
- NOTCH4 (notch receptor 4): involved in, IMP PMID:17984306
- ROCK1 (Rho associated coiled-coil containing protein kinase 1): involved in, ISS (occurs in endocardial cushion; occurs in endothelial cell); IEA
- ROCK2 (Rho associated coiled-coil containing protein kinase 2): involved in, ISS (occurs in endocardial cushion; occurs in endothelial cell)
- S100A4 (S100 calcium binding protein A4): involved in, TAS PMID:14679171
- SACK1D (scaffolding CK1 anchoring protein D): involved in, IDA PMID:24344117
- SLC39A10 (solute carrier family 39 member 10): involved in, IMP PMID:27274087; ISS; IEA
- SLC39A6 (solute carrier family 39 member 6): involved in, IDA PMID:23919497; ISS; IEA
- SMAD4 (SMAD family member 4): involved in, IGI with SMAD4 (occurs in lens epithelial cell) PMID:23221074; IMP PMID:30741461
- SNAI1 (snail family transcriptional repressor 1): involved in, IDA PMID:16096638; ISS; IEA
- SNAI2 (snail family transcriptional repressor 2): involved in, IMP PMID:17984306; IMP PMID:9182671; IEA
- TGFB1 (transforming growth factor beta 1): acts upstream of, IDA PMID:28373289 | acts upstream of or within, IDA PMID:29529050 | involved in, IDA PMID:25893292; TAS PMID:26451614; IEA
- TGFB2 (transforming growth factor beta 2): involved in, IDA PMID:10092230; TAS PMID:14679171; IDA PMID:18223299
- TGFBR1 (transforming growth factor beta receptor 1): involved in, IDA PMID:15761148
- TGFBR2 (transforming growth factor beta receptor 2): involved in, IMP (occurs in mesothelial cell of pleura) PMID:28131417
- TGFBR3 (transforming growth factor beta receptor 3): involved in, IDA PMID:18184661; IBA
- TGFBR3L (transforming growth factor beta receptor 3 like): involved in, IBA
- TRIM28 (tripartite motif containing 28): involved in, ISS; IEA
- WNT4 (Wnt family member 4): involved in, IEP PMID:12841867
- WNT5A (Wnt family member 5A): involved in, IEP PMID:12841867

Genes annotated directly: involved in, ISS (5):
LEF1, HNRNPAB, SOX9, NCAM1, RBPJ

Genes annotated directly: involved in, IEA (4):
EPB41L5, FGFR2, MSX1, SP6

Further genes annotated to more specific terms (27):
CHRD, EDN1, EDNRA, EFNA1, ENG, EOMES, FGF8, GSC, HAS2, HEY1, HEY2, HEYL, KBTBD8, KLHL12, LRP6, MIR21, NOLC1, OLFM1, PDCD4, PDCD6, PEF1, POLR1B, SPRY1, TASOR, TBX3,
TCOF1, WNT8A
